# abnormal biliary tract morphology

Organism: Homo sapiens
Source: Harmonizome dataset GWASdb SNP-Phenotype Associations
Set type: phenotype
Association: gene-phenotype associations by manual GWAS curation
Measurement: genetic association by data aggregation from genome-wide association and other genetic association studies

A structural abnormality of the biliary tree. (Human Phenotype Ontology, HP_0012440)

Genes (83):
HLA-DPB1, NAB1, IL12RB2, TNPO3, TNFSF15, SPIB, RPL3, CLEC16A, EXOC3L4, RAD51B, TNFSF8, TIMMDC1, TSBP1, RPS6KA4, ARHGAP31, TMEM39A, IL7R, WDR70, LOC100506272, TNFRSF1A, IKZF3, DENND1B, PRDM16, PLCL2, MED1,
PRICKLE1, COL17A1, ELMO1, DCC, TP63, CDK12, SDK1, PLCB1, FBXL20, SLC17A8, PAX3, GRIK1, CNTN5, HPCAL1, GLI3, MANBA, LY86-AS1, CNTN4, STAT4, CCDC88B, ADAMTS13, LBH, TMEM117, MAMDC2, ITPK1,
HECTD4, HNRNPK, LMF1, MACIR, MAPT, PCBP3, KIAA0825, COLEC12, ADAMTS17, PLEKHG1, VWC2L, STAM, NLRP5, PSD3, ATP10B, KIRREL3, PSORS1C1, ADD3, TDRD5, AK8, SLC39A11, PRKCA, RORA, PRKCE, HERC6,
SLCO3A1, PGAP1, C2orf66, MAB21L4, ERC1, GRID1, TGFBR1, DSCAML1

Link: http://jjwanglab.org/gwasdb/gwasdb2/gwasdb2/go_trait/HP:0012440
